Gene list: MP_ABNORMAL_POSTERIOR_EYE_SEGMENT_MORPHOLOGY
Species: Mus musculus
Database: MSigDB 2026.2.Mm, Mammalian Phenotype Ontology
Description: any structural anomaly of any of the parts of the eye that lie in back of, or dorsal to, the lens (but not inclusive)
Exact source: MP:0005195

Members (1642):
1700088E04Rik, 2310057M21Rik, 2510009E07Rik, 2610008E11Rik, 2610028H24Rik, 2900026A02Rik, 4930444P10Rik, 5730455P16Rik, 9930012K11Rik, a, AA986860, Aak1, Abca1, Abca13, Abca4, Abcb11, Abcb5, Abcc6, Abcg8, Abhd11, Abhd17b, Abhd6, Abi2, Abitram, Acads,
Acbd5, Ace2, Acer1, Ackr3, Acmsd, Aco1, Actn4, Actrt3, Adam15, Adam17, Adam9, Adamts10, Adamts12, Adamts18, Adamts3, Adamts6, Adamtsl4, Adcy9, Adgrf1, Adgrg1, Adgrg7, Adgrl4, Adipor1, Adora2b, Adrb2,
Adsl, Aff2, Agap1, Agpat3, Agtpbp1, Ahctf1, Ahcyl1, Ahi1, Ahr, Ahrr, Ahsa1, Ahsa2, Aif1, Aif1l, Aifm1, Aipl1, Aire, Akap13, Akr1d1, Aktip, Alas1, Alcam, Aldh16a1, Aldh1a3, Aldh1l1,
Aldoa, Alg11, Alkbh1, Alms1, Alox15, Alpl, Ambra1, Amigo1, Amigo2, Amt, Angpt2, Angptl4, Ank2, Ankle2, Ankrd10, Ankrd11, Ankrd13c, Ankrd27, Ankrd46, Anks1, Anpep, Anxa3, Aoc1, Ap1ar, Ap1g1,
Ap1s2, Ap3d1, Ap4e1, Apaf1, Apcdd1, Aph1a, Apoe, App, Aprt, Aptx, Aqp6, Arap1, Arb2a, Arf3, Arhgap18, Arhgap25, Arhgap35, Arhgap44, Arhgef11, Arhgef15, Arhgef18, Arhgef2, Arhgef40, Arid4b, Arl2bp,
Arl3, Arl6, Arl6ip1, Arl6ip6, Arrdc1, Arrdc5, Arsg, Arsk, Arvcf, Asb2, Asic2, Asic3, Aspa, Aspn, Asrgl1, Asxl1, Asxl2, Atf3, Atf6, Atf7, Atg14, Atg2b, Atg4b, Atg7, Atg9b,
Atl1, Atn1, Atoh7, Atp10a, Atp11b, Atp13a3, Atp13a4, Atp1b1, Atp1b2, Atp5mc2, Atp6v1h, Atp8a2, Atp8b1, Atp9a, Atxn7, Atxn7l3, AU040320, Axin2, B9d2, Bace2, Bach2, Bag5, Bahd1, Barhl2, Bbip1,
Bbox1, Bbs1, Bbs10, Bbs12, Bbs2, Bbs4, Bbs5, Bbs7, BC048671, Bcap29, Bcar3, Bccip, Bcl2, Bcl7a, Bcl7b, Bcorl1, Best1, Bex2, Bex3, Bhlhe22, Bhlhe23, Bicdl1, Bicral, Birc6, Bloc1s4,
Bloc1s5, Bltp1, Bmp4, Bmp7, Bmper, Bmpr1b, Bms1, Bnip3, Borcs7, Brd2, Brd4, Bscl2, Bsg, Bsn, Btbd19, Btbd8, C1qtnf1, C1qtnf5, C1ra, C2cd5, C3, C3ar1, Cabp4, Cacna1f, Cacna2d2,
Cacna2d4, Cacng7, Calb1, Calcoco1, Calhm2, Calhm4, Camsap3, Cant1, Capn12, Card14, Carmil2, Cartpt, Casp2, Casp3, Casz1, Cav1, Cbl, Cbs, Cbx2, Cc2d2a, Ccbe1, Ccdc125, Ccdc14, Ccdc181, Ccdc25,
Ccdc28b, Ccdc34, Ccdc66, Ccdc88a, Ccl2, Ccn3, Ccnd1, Ccnt1, Ccnt2, Ccr2, Cct2, Cct5, Cd163, Cd300a, Cd320, Cd36, Cd46, Cd82, Cdc123, Cdc42, Cdc42ep1, Cdh13, Cdhr1, Cdk20, Cdk5rap2,
Cdk5rap3, Cdkn1b, Cdkn1c, Cdkn2a, Cdnf, Cdsn, Celsr1, Cep135, Cep19, Cep250, Cep290, Cep63, Cep76, Cep78, Cerkl, Cfap418, Cfap97d1, Cfh, Champ1, Chchd2, Chd7, Chic1, Chm, Chordc1, Chpf,
Chrnb2, Chrnd, Chst10, Chsy1, Cidea, Cidec, Cisd2, Ckap5, Clca2, Clcc1, Clcn2, Clcn3, Clcn7, Clcnkb, Cldn12, Cldn13, Clec5a, Clic4, Clk1, Cln3, Cln6, Cln8, Clpsl2, Clstn1, Cluh,
Cmpk1, Cnga1, Cnga3, Cngb1, Cngb3, Cnot6l, Col18a1, Col1a2, Col27a1, Col28a1, Col2a1, Col4a1, Col4a2, Col4a5, Colgalt2, Copb2, Coq6, Cox14, Cox5b, Cp, Cpap, Cr1l, Crabp1, Crb1, Crb2,
Crbn, Crim1, Crisp3, Crmp1, Crocc, Crx, Crybb1, Cs, Csk, Csnk1g2, Csnk2a1, Cst6, Cstb, Cstdc3, Cstf3, Cthrc1, Ctnna1, Ctns, Ctrc, Ctsd, Ctsh, Cul4a, Cul9, Cwc27, Cx3cr1,
Cxcr4, Cyb561, Cyb561a3, Cyba, Cyp11a1, Cyp4f14, Cyp4f16, Cyp4v3, Cyp7a1, Cyp7b1, Cyria, Cyrib, D16Ertd472e, D630023F18Rik, Dab1, Dapl1, Dazap1, Dazap2, Dbn1, Dbnl, Dcaf15, Dcaf5, Dcaf7, Dcaf8, Dcbld2,
Dcc, Dct, Ddit4, Dhdds, Dhx16, Dhx40, Dhx8, Dicer1, Dis3, Disc1, Dixdc1, Dkk1, Dll4, Dmd, Dnai7, Dnaja2, Dnajb11, Dnajc27, Dnajc5, Dnase1l2, Dnase1l3, Dnd1, Dner, Dnm1l, Dnmt3l,
Dpm3, Dpp3, Dram2, Drgx, Dsc3, Dscam, Dscaml1, Dst, Dtnbp1, Dusp11, Dusp8, Dyrk1b, E2f1, Ebf2, Eef1akmt2, Eef1d, Efcab14, Efemp1, Egfl7, Egflam, Egln3, Egr1, Ehbp1l1, Eif2b4, Eif2b5,
Eif2s1, Eif2s2, Eif3f, Eif4g1, Eif4h, Elapor1, Elk3, Elk4, Ell2, Eloa, Elovl2, Elovl4, Elovl5, Elp1, Elp4, Emc8, Emg1, Emilin3, Eml1, Eml2, Endou, Enkd1, Enpp1, Eogt, Epas1,
Epb41l5, Epc2, Epg5, Ephb1, Ephb2, Ephx2, Epor, Eppin, Eps8l1, Erc2, Ercc1, Ercc6, Ercc8, Esm1, Esyt2, Etfb, Evc2, Evi5l, Ezr, F3, Fa2h, Fads6, Fah, Fam117b, Fam120a,
Fam120b, Fam135a, Fam151b, Fam161a, Fam162a, Fam168a, Fancd2, Fanci, Farp1, Fasl, Fastkd2, Fat1, Fat3, Fbn2, Fbp2, Fbrsl1, Fbxl3, Fbxo30, Fbxo5, Fbxw17, Fbxw9, Fdx1, Fer, Fezf2, Fgd5,
Fgf13, Fgf2, Fgf23, Fgf9, Fgfr1op2, Fhip2a, Fign, Fkbp1b, Fkbp4, Fkrp, Flywch2, Fmc1, Fmnl3, Fmr1, Fndc3a, Fos, Foxd1, Foxd2, Foxe3, Foxf2, Foxg1, Foxk2, Foxn2, Foxn4, Foxo3,
Fpr3, Frem1, Frem2, Frmd4a, Frmd6, Fscb, Fscn2, Fst, Ftsj1, Fubp1, Fyn, Fzd4, G3bp1, Gabpb2, Gabrg2, Galk2, Galnt13, Gap43, Gapdh, Garin4, Gas1, Gdf11, Gdf2, Gdf5, Gdf6,
Gdi2, Gfpt1, Gfpt2, Ggps1, Gimap7, Ginm1, Gins4, Gja10, Gja8, Gjc3, Gjd2, Gje1, Gkap1, Gli3, Glipr1, Glycam1, Gmps, Gna13, Gna15, Gnat1, Gnat2, Gnb1, Gnb1l, Gnb2, Gnb3,
Gnb4, Gne, Gng12, Gngt1, Gngt2, Gnpat, Gnptab, Gnptg, Got2, Gpaa1, Gpatch3, Gper1, Gphn, Gpr143, Gpr25, Gpr34, Gpr75, Gpsm2, Gpx7, Grhl3, Grik3, Grik5, Grip1, Grk1, Grm8,
Grn, Gsr, Gsta4, Gstz1, Gt(ROSA)26Sor, Gtf2ird1, Gtpbp2, Guca1a, Gucy1a1, Gucy2e, Gulo, Gxylt2, H13, H2ax, H4c1, Hacd1, Hacd3, Hadha, Hbs1l, Hcar1, Hcfc2, Hcls1, Hdac2, Herc1, Hes1,
Hes5, Hibadh, Hipk3, Hkdc1, Hltf, Hmbox1, Hmbs, Hmcn1, Hmga1, Hmgb1, Hmmr, Hnf4a, Hnrnpab, Hpd, Hpdl, Hps1, Hps3, Hps4, Hps5, Hps6, Hr, Hrh4, Hs2st1, Hs6st1, Hsbp1l1,
Hsd17b1, Hsf1, Hsp90aa1, Icam1, Id3, Idh3a, Idh3b, Idi1, Idua, Ier5l, Ifi27l2a, Ifit1bl2, Ifngr1, Ift172, Ift56, Ift81, Igfbp3, Il18, Il25, Il36rn, Il6, Il9, Il9r, Impdh1, Impg1,
Impg2, Inhbb, Ino80d, Ins2, Insig1, Ints10, Ints15, Ipo8, Iqcb1, Iqce, Iqcm, Iqsec3, Irf2bpl, Irf3, Irf7, Irgc, Irs2, Irx5, Irx6, Ism1, Itga6, Itgb2, Itgb3, Itgb5, Itgb8,
Itk, Jade3, Jak3, Jam2, Jcad, Jmjd6, Jtb, Kansl1l, Kat14, Kat8, Katnal1, Katnip, Kcnb1, Kcng1, Kcnh3, Kcnj15, Kcnv2, Kctd1, Kdm2b, Kif13a, Kif14, Kifc2, Kirrel1, Kitl, Kl,
Klf12, Klf7, Klhdc10, Klhl12, Klhl20, Klhl5, Klhl9, Klk13, Klk5, Krit1, Krtap8-1, Kxd1, Kyat1, L1cam, Lactb, Lama1, Lamb2, Lamc1, Lamc3, Lamp1, Lamtor5, Laptm4a, Large1, Large2, Lat,
Lca5, Lca5l, Lct, Ldlr, Lef1, Lemd2, Lep, Lfng, Lgr4, Lhfpl2, Lhx2, Lif, Lig4, Lim2, Limch1, Limk2, Lingo3, Lipt1, Lmcd1, Lmf1, Lmna, Lmo1, Lmo7, Lmx1b, Loxl1,
Lpar6, Lpcat1, Lpgat1, Lpp, Lrat, Lratd2, Lrfn5, Lrit3, Lrp11, Lrp5, Lrp6, Lrrc38, Lrrc51, Ltbp4, Ly6l, Lyn, Lypla1, Lyst, Lztfl1, Mab21l1, Mab21l2, Macrod2, Maf, Mal, Malrd1,
Man2a1, Man2b1, Map1b, Map3k1, Map7d3, Mapk6, Mapk8, Mapk8ip3, Mapkap1, Mapkapk2, Mapt, Marcks, Marcksl1, Marveld3, Mbd2, Mbd5, Mboat4, Mc5r, Mccc1, Mcoln1, Mcph1, Mdh1b, Mdm1, Me2, Me3,
Med1, Med25, Med27, Mef2d, Megf10, Megf11, Mei4, Meis1, Mertk, Metap1, Mettl23, Mettl5, Mettl6, Mfrp, Mfsd1, Mfsd2a, Mfsd8, Mib2, Mid1, Mif4gd, Milr1, Mipol1, Mir124a-1, Mir124a-1hg, Mirc35hg,
Mitf, Mkks, Mmd, Mmp11, Mmp14, Mmp2, Mmp7, Mmp9, Mmrn2, Mndal, Mocs2, Mogat1, Morc2a, Mov10, Mpdz, Mpp2, Mpp4, Mrm2, Mrpl18, Msantd2, Msh3, Msi1, Msi2, Msmb, Msx2,
mt-Nd6, Mta1, Mtap, Mtcl2, Mterf4, Mtf1, Mtg2, Mtmr12, Mtnr1a, Muc5ac, Mybphl, Myd88, Myh10, Mynn, Myo10, Myo7a, Myoz1, Myrf, Nacc1, Nadk2, Naglu, Nav2, Nav3, Nbas, Ncald,
Ncam1, Ncoa3, Ncoa6, Ncor2, Ncs1, Ndp, Ndufa8, Ndufs1, Ndufs4, Ndufs7, Nectin1, Nectin3, Nedd4l, Nek1, Nell1, Neurod1, Neurod2, Nfic, Ngfr, Nifk, Nipal2, Nkx6-2, Nlrp2, Nlrx1, Nmnat1,
Nmnat2, Nmt2, Nol3, Nos1ap, Nos2, Nos3, Nosip, Nostrin, Notch1, Notch2, Notch3, Notch4, Npat, Npepps, Nphp1, Nphp4, Nr1d1, Nr1h2, Nr2e1, Nr2e3, Nr2f1, Nr6a1, Nrarp, Nrde2, Nrl,
Nrp1, Nsdhl, Nsf, Nsmce1, Nsrp1, Nsun2, Nt5dc1, Nt5e, Ntf5, Nthl1, Ntn4, Ntrk2, Ntrk3, Nub1, Nubp2, Nucks1, Nudt13, Nudt5, Nup210, Nup62, Nup93, Nxn, Nxnl1, Nxnl2, Oat,
Olfm2, Opa1, Opa3, Oplah, Opn1mw, Opn1sw, Opn4, Oprl1, Optc, Optn, Orai3, Orc6, Ostf1, Otx1, Otx2, Pacsin1, Padi4, Pank2, Panx1, Paox, Pard3, Pard3b, Parp1, Pax2, Pax6,
Pbx4, Pcare, Pcdh15, Pcdh18, Pcdhb9, Pcif1, Pcnt, Pcp4l1, Pcsk1, Pdcd1, Pdcd7, Pde4dip, Pde6a, Pde6b, Pde6c, Pde6d, Pde6g, Pdgfb, Pdgfc, Pdgfrb, Pdhb, Pdhx, Pdia6, Pdlim7, Pdp1,
Pdss1, Pdzrn3, Peak1, Peds1, Penk, Pepd, Per2, Pex1, Pfdn5, Pfkfb2, Pfkm, Pgam5, Phactr4, Phf20l1, Phkg1, Phldb2, Phlpp1, Phykpl, Pi16, Pias1, Pias2, Pign, Pigq, Pik3ca, Pin1,
Pip5k1c, Pitx2, Pitx3, Pkia, Pkig, Pknox1, Plac8, Plat, Plcb1, Plekhm1, Pllp, Plp1, Plscr1, Plxna2, Plxna4, Plxnc1, Pmel, Pmepa1, Pnma8b, Pnpla2, Podxl, Pofut2, Poglut1, Polr1a, Pom121,
Pomgnt1, Porcn, Pou4f2, Pparg, Ppargc1a, Ppat, Ppfia2, Ppia, Ppil1, Ppp1r13l, Ppp2cb, Ppp2r2b, Ppp4r3b, Ppt1, Ppt2, Pramel13, Prc1, Prcd, Prdm13, Prdm16, Prdm5, Prdm8, Prepl, Prg2, Prickle3,
Primpol, Prkab1, Prkcq, Prkcz, Prkd2, Prkd3, Prnp, Prokr1, Prom1, Prom2, Prox1, Prpf3, Prpf31, Prpf8, Prph2, Prr35, Prss3b, Prss56, Psen2, Psph, Ptbp2, Ptf1a, Ptgr2, Ptgs2, Pth,
Pth1r, Ptma, Ptp4a1, Ptpn13, Ptpn18, Ptpn23, Ptpn6, Ptprb, Ptprf, Ptpru, Puf60, Pum1, Pxdn, Pygo2, Qars1, R3hcc1l, Rab11a, Rab11fip4, Rab18, Rab19, Rab23, Rab28, Rab3gap2, Rab5a, Rabgap1,
Rad51ap1, Raf1, Rag1, Rala, Ralgapa2, Rap1gap2, Rapgef1, Rapgef2, Rarb, Rasa1, Rasgrp4, Rax, Rbbp4, Rbbp8nl, Rbl2, Rbm10, Rbm20, Rbm39, Rbp1, Rbp3, Rbp4, Rbpj, Rcc2, Rcn1, Rd3,
Rdh10, Rdh12, Rdh13, Reep3, Reep6, Reln, Resp18, Retreg2, Retreg3, Rev3l, Rffl, Rfk, Rfx7, Rgs9, Rho, Rhob, Rhoj, Ric8a, Rimoc1, Riok3, Rit1, Rlbp1, Rnf10, Rnf19b, Rnf223,
Rnf38, Rnf44, Rnft2, Rnps1, Robo3, Rock2, Rom1, Ror2, Rorb, Rp1, Rp1l1, Rp2, Rpain, Rpe65, Rpgr, Rpgrip1, Rpgrip1l, Rph3a, Rpl24, Rps6kc1, Rpusd2, Rras2, Rrp1b, Rs1, Rsbn1l,
Rspo1, Rtbdn, Rtn4, Rtn4rl2, Rundc1, Rundc3a, Rundc3b, Rusc1, Rwdd1, Rxfp2, Rxfp3, Rxra, Rxylt1, Rybp, Ryk, S100a1, S100a14, S100a3, S1pr3, Sag, Samd7, Sarnp, Sash1, Satb1, Satb2,
Sav1, Saxo1, Sbk1, Scg5, Scn1b, Scrib, Scyl1, Sdc2, Sdc4, Sdccag8, Sec14l4, Secisbp2, Sema3e, Sema4a, Sema6a, Septin2, Serpinc1, Serpinf1, Serping1, Sesn1, Sgip1, Sh3pxd2b, Sh3rf1, Sh3tc1, Shank1,
Shisal1, Shox2, Shroom2, Sik3, Sirpa, Sirt1, Sirt5, Sirt6, Six1, Six6, Skic8, Slc10a1, Slc17a5, Slc1a1, Slc1a3, Slc22a7, Slc24a1, Slc24a5, Slc25a1, Slc25a10, Slc25a24, Slc25a30, Slc25a46, Slc27a3, Slc29a4,
Slc2a5, Slc37a2, Slc38a10, Slc38a8, Slc39a8, Slc44a1, Slc44a2, Slc44a3, Slc4a3, Slc4a5, Slc4a7, Slc5a7, Slc6a20a, Slc6a20b, Slc6a6, Slc7a11, Slc7a14, Slc9a8, Slit2, Slitrk6, Slx4, Smagp, Smg9, Smoc1, Snrnp27,
Sod1, Sod2, Sorbs2, Sorl1, Sort1, Sostdc1, Sowaha, Sox2, Sox30, Sox4, Sox8, Sparc, Spata7, Spg21, Sphk1, Spi1, Spin1, Spink12, Spmip2, Spns2, Sppl2b, Spred1, Spred2, Spryd3, Sptan1,
Sptbn4, Sptlc3, Sptssb, Spz1, Sra1, Srd5a2, Srr, Ssr1, Ssr2, Sstr1, Sstr2, St8sia6, Stat4, Stim1, Stk35, Stk38, Stk38l, Stmn4, Stoml1, Stox2, Stra6, Strip2, Strn4, Stx1a, Stx5a,
Sulf1, Sun1, Supt20, Sv2b, Syde1, Syne2, Syngr3, Synj1, Synrg, Syp, Syt8, Taar3, Taar8b, Taar8c, Taco1, Tada1, Taf6, Taok1, Tas2r102, Tat, Tatdn2, Tax1bp3, Tbc1d25, Tbc1d32, Tbc1d5,
Tbc1d8, Tbcel, Tbl1xr1, Tbx1, Tbx3, Tcf21, Tcf4, Tcirg1, Tctn1, Tdrd7, Tead1, Ten1, Tenm2, Tfam, Tfap2a, Tfap2b, Tfb1m, Tgds, Tgfa, Tgfb2, Tgfbi, Tgm6, Thbs2, Thbs4, Thnsl2,
Thop1, Thra, Thrb, Thsd7a, Thtpa, Ticam1, Timm50, Timp3, Timp4, Tkfc, Tlcd3b, Tle1, Tle3, Tlr4, Tmcc2, Tmeff2, Tmem106b, Tmem107, Tmem135, Tmem138, Tmem145, Tmem150b, Tmem161b, Tmem201, Tmem203,
Tmem218, Tmem225, Tmem237, Tmem50b, Tmem51, Tmem79, Tmem98, Tmsb10, Tnfrsf11b, Tnks, Tnpo2, Tnrc18, Tomm40, Tonsl, Top2b, Tpcn2, Tph2, Tpp1, Traf7, Trappc2b, Trappc6a, Trappc8, Trdmt1, Trib2, Trim2,
Trim3, Trim31, Trim39, Trim44, Trim59, Trim68, Trim9, Trip13, Trmt1, Trmt2a, Trp53, Trp53bp2, Trp53inp2, Trpm1, Tsc1, Tsc22d2, Tsfm, Tspan12, Tspan32, Tspan8, Tspo, Tspyl5, Ttc17, Ttc8, Ttll13,
Ttll3, Ttll4, Ttll5, Ttpa, Ttr, Tub, Tube1, Tubgcp4, Tulp1, Tulp2, Tusc3, Txnip, Txnl1, Tyr, U2af1, Ubash3a, Ubb, Ubc, Ube2a, Ube2d3, Ube3b, Ube3c, Ube3d, Ubl4b, Ubr7,
Ubtf, Uchl3, Uggt1, Ugt2b38, Unc119, Unc80, Uroc1, Ush1c, Ush2a, Uso1, Usp38, Usp45, Vangl2, Vax1, Vax2, Vcan, Vegfa, Vldlr, Vps13b, Vps33a, Vps35, Vps36, Vps37d, Vstm2l, Vstm4,
Vsx1, Vsx2, Vwa8, Wbp1, Wdr27, Wdr45, Wdr81, Wdsub1, Whrn, Wipi1, Wipi2, Wiz, Wnt2b, Wnt3a, Wrnip1, Wsb2, Wwtr1, Xbp1, Xdh, Xpo4, Xrcc5, Xxylt1, Yae1d1, Yap1, Ydjc,
Yipf5, Yju2, Ylpm1, Ywhab, Ywhaq, Ywhaz, Zbtb12, Zbtb16, Zbtb24, Zbtb4, Zbtb43, Zbtb5, Zc3h11a, Zc3h4, Zdhhc14, Zdhhc16, Zdhhc5, Zfc3h1, Zfp160, Zfp280c, Zfp329, Zfp395, Zfp422, Zfp423, Zfp445,
Zfp459, Zfp469, Zfp503, Zfp580, Zfp592, Zfp69, Zfp729b, Zfp827, Zfp830, Zfp871, Zfp930, Zfpl1, Zmym2, Zp3r, Zscan10, Zscan21, Zswim6
